FG syndrome
Homo sapiens, Enrichr library Jensen DISEASES

Set type: genes associated with a disease
Resource: http://diseases.jensenlab.org/

Genes (11):
- CASK (calcium/calmodulin dependent serine protein kinase)
- CRYZL1 (crystallin zeta like 1)
- DLG3 (discs large MAGUK scaffold protein 3)
- IGBP1 (immunoglobulin binding protein 1)
- KAT6B (lysine acetyltransferase 6B)
- MED12 (mediator complex subunit 12)
- MED13L (mediator complex subunit 13L)
- MID2 (midline 2)
- RCOR1 (REST corepressor 1)
- TRIM17 (tripartite motif containing 17)
- VCX3A (variable charge X-linked 3A)
